Set: DSTYK
Species: Homo sapiens
Database: Harmonizome dataset Kinase Library Serine Threonine Kinome Atlas
Description: dual serine/threonine and tyrosine protein kinase. This gene encodes a dual serine/threonine and tyrosine protein kinase which is expressed in multiple tissues. It is thought to function as a regulator of cell death. Multiple transcript variants encoding different isoforms have been found for this gene. [provided by RefSeq, Dec 2008] (NCBI Entrez Gene Database, 25778)
Set type: kinase
Association: substrate-kinase associations from high-thorughput phosphoproteomics data
Measurement: protein phosphorylation by PSPA

Genes (100):
DNAJC1, AKAP8, BAD, ARHGDIA, NARS1, THUMPD3, PEX1, HSP90AB1, GRB2, POLR2E, ARID4A, ATG2A, GOLGA4, P3H1, PLXNB2, SNAP25, EIF5B, TMF1, ATXN7, STRIP1, SRFBP1, PALM2AKAP2, AKAP12, RBM10, RANBP2,
HDGFL2, SEC63, MYH2, MYH1, MYH6, MYH7, MYH4, MYH8, BCCIP, DIP2B, SUDS3, CRAMP1, RTTN, KCNQ1, MYOF, SLC12A7, LSG1, MYO18A, SMC3, ZBTB21, HADH, F5, BAZ1A, HS1BP3, MDC1,
MAP1B, WDR3, SH2D4A, FOXJ2, BRWD1, PDXDC1, ULK3, SYNM, LMNA, WDHD1, HIP1, PHF6, INF2, KDM2B, PCNT, ILF2, ADCY9, ACACB, KLHDC4, ANAPC5, ZFHX4, FRYL, VAV2, PLEKHF2, PRP4K,
DMTN, HRC, HIRIP3, INTS3, FAM169A, AFTPH, PRDM16, FOXJ3, PKN2, RGPD3, RGPD4, ADAMTS19, GIT1, IQSEC1, RELCH, LOC113230, ARMCX3, ZBTB1, CECR2, PTPN6, CLPTM1L, SETD1B, EPS15, NELFE, RGPD8
